Curated Gene Ontology annotations of one organism
Evidence codes: ISS sequence or structural similarity

aromatase activity (molecular function, GO:0070330)
- CYP19A1 (Aromatase): enables, ISS

estrogen 2-hydroxylase activity (molecular function, GO:0101021)
- CYP19A1: enables, ISS

heme binding (molecular function, GO:0020037)
- CYP19A1: enables, ISS

endoplasmic reticulum membrane (cellular component, GO:0005789)
- CYP19A1: located in, ISS

mitochondrial inner membrane (cellular component, GO:0005743)
- MT-CYB (Cytochrome b): located in, ISS

Organism: Leucopleurus acutus
